Relations of Homo sapiens HAVCR1 in MSigDB transcription factor motif sets, through Pathway Commons

HAVCR1 has its expression controlled by CEBPB; FOXA1; HNF1A.